acetylcholine:proton antiporter activity
Rattus norvegicus, Gene Ontology annotations

Enables the transfer of a solute or solutes from one side of a membrane to the other according to the reaction: H+(out) + acetylcholine(in) = H+(in) + acetylcholine(out).

Identifier: GO:0005278
Synonyms: acetylcholine:hydrogen antiporter activity
Parent terms: is a acetylcholine transmembrane transporter activity; is a proton transmembrane transporter activity; is a antiporter activity
Aspect: molecular function
Evidence codes: IBA biological aspect of ancestor; IDA direct assay; ISO sequence orthology

Genes annotated directly (1):
- Slc18a3 (solute carrier family 18 member A3): enables, IDA PMID:8071310; IBA; ISO
